# BIOCARTA_G2_PATHWAY

Organism: Homo sapiens
Source: MSigDB C2, Enrichment Map gene sets

Genes (20):
- CDC34 (cell division cycle 34, ubiquitin conjugating enzyme)
- CDKN2D (cyclin dependent kinase inhibitor 2D)
- CHEK2 (checkpoint kinase 2)
- CDKN1A (cyclin dependent kinase inhibitor 1A)
- YWHAQ (tyrosine 3-monooxygenase/tryptophan 5-monooxygenase activation protein theta)
- GADD45A (growth arrest and DNA damage inducible alpha)
- PLK1 (polo like kinase 1)
- CDK1 (cyclin dependent kinase 1)
- BRCA1 (BRCA1 DNA repair associated)
- CDC25B (cell division cycle 25B)
- MDM2 (MDM2 proto-oncogene)
- RPS6KA1 (ribosomal protein S6 kinase A1)
- ATM (ATM serine/threonine kinase)
- CHEK1 (checkpoint kinase 1)
- WEE1 (WEE1 G2 checkpoint kinase)
- ATR (ATR checkpoint kinase)
- EP300 (EP300 lysine acetyltransferase)
- CCNB1 (cyclin B1)
- MYT1 (myelin transcription factor 1)
- PRKDC (protein kinase, DNA-activated, catalytic subunit)
